Organism: Homo sapiens
Source: miEAA, GO Annotations indirect mature

microRNAs (24):
hsa-miR-876-5p hsa-miR-3119 hsa-miR-1260a hsa-miR-362-3p hsa-miR-627-3p hsa-miR-4436b-5p hsa-miR-603 hsa-miR-1260b hsa-miR-193b-3p hsa-miR-423-3p hsa-miR-587 hsa-miR-3941 hsa-miR-4643 hsa-miR-188-3p hsa-miR-1178-3p hsa-miR-6509-3p hsa-miR-8485 hsa-miR-3167 hsa-miR-6777-3p hsa-miR-26b-5p hsa-miR-329-3p hsa-miR-92a-3p hsa-miR-3692-3p hsa-miR-3156-3p

microRNA set: negative regulation of 3'-UTR-mediated mRNA stabilization (GO:1905869)
